apolipoprotein B mRNA editing enzyme complex (GO:0030895)
Mus musculus, miEAA, GO Annotations indirect mature

microRNAs (21):
- mmu-miR-5116
- mmu-miR-466d-3p
- mmu-miR-466p-3p
- mmu-miR-669f-3p
- mmu-miR-466e-3p
- mmu-miR-875-3p
- mmu-miR-129-5p
- mmu-miR-467g
- mmu-miR-1b-5p
- mmu-miR-205-5p
- mmu-miR-466m-3p
- mmu-miR-362-5p
- mmu-miR-466n-3p
- mmu-miR-694
- mmu-miR-669m-3p
- mmu-miR-466a-3p
- mmu-miR-297b-3p
- mmu-miR-466o-3p
- mmu-miR-501-5p
- mmu-miR-466c-3p
- mmu-miR-466b-3p
